# regulation of DNA damage checkpoint

Organism: Saccharomyces cerevisiae S288C
Source: Gene Ontology annotations
Aspect: biological process
Evidence codes: IBA biological aspect of ancestor; IMP mutant phenotype; NAS non-traceable author statement

Any process that modulates the frequency, rate or extent of a DNA damage checkpoint.

Genes annotated directly (4):
- SLX1 (endonuclease): involved in, NAS PMID:16267268
- SLX4 (Slx4p): involved in, NAS PMID:16267268; IMP PMID:26490958
- CMR1 (Cmr1p): involved in, IMP PMID:25817432; IBA
- RTT107 (Rtt107p): involved in, NAS PMID:16267268; IMP PMID:26490958

Complexes and other annotated entities (1):
- RTT107 (Rtt107p): involved in, NAS PMID:16267268; IMP PMID:26490958

Further genes annotated to more specific terms (13):
TEL2 TTI2 PTC3 TTI1 PSY4 ASA1 PSY2 PPH3 FMP45 RAD53 PTC2 ASF1 CDC28

Identifier: GO:2000001
Parent terms: is a regulation of cellular response to stress; is a regulation of cell cycle checkpoint
Regulates: regulates DNA damage checkpoint signaling
Child terms with annotated genes: regulation of mitotic DNA damage checkpoint (8); negative regulation of DNA damage checkpoint (6); positive regulation of DNA damage checkpoint (5)
